Phenotype: necrotic cell death decreased
Species: Caenorhabditis elegans
Database: WormBase phenotype annotations
Description: Animals exhibit reduced necrotic cell death, compared to controls.
Identifier: WBPhenotype:0002606
Parent terms: is a necrotic cell death variant

Genes whose perturbation gives this phenotype (12):
- cnx-1 (Calnexin): (allele) WBPaper00041673
- let-23 (Receptor tyrosine-protein kinase let-23;receptor protein-tyrosine kinase): (allele) WBPaper00059770
- crt-1 (Calreticulin): (allele) WBPaper00041673
- cyn-1 (Peptidyl-prolyl cis-trans isomerase 1): (allele) WBPaper00041673
- mec-6 (Mechanosensory abnormality protein 6): (allele) WBPaper00041673
- itr-1 (Inositol 1,4,5-trisphosphate receptor itr-1): (allele) WBPaper00041673
- clp-1 (Calpain clp-1): (allele) WBPaper00041673
- asp-3 (Aspartic protease 3): (allele) WBPaper00041673
- sbp-1 (Processed sterol regulatory element binding protein sbp-1): (allele) WBPaper00059770; (RNAi) WBPaper00059770
- ced-9 (Apoptosis regulator ced-9): (allele) WBPaper00041673
- tra-3 (Calpain-5): (allele) WBPaper00041673
- asp-4 (Aspartic protease 4): (allele) WBPaper00041673
